GO term: cyclin-dependent protein serine/threonine kinase regulator activity
Species: Saccharomyces cerevisiae S288C
Database: Gene Ontology annotations
Description: Modulates the activity of a cyclin-dependent protein serine/threonine kinase, enzymes of the protein kinase family that are regulated through association with cyclins and other proteins.
Identifier: GO:0016538
Parent terms: is a cyclin-dependent protein kinase regulator activity
Child terms with annotated genes: cyclin-dependent protein serine/threonine kinase inhibitor activity (6); cyclin-dependent protein serine/threonine kinase activator activity (4)
Aspect: molecular function
Evidence codes: IBA biological aspect of ancestor; IDA direct assay; IEA electronic annotation; IGI genetic interaction; IMP mutant phenotype; ISA sequence alignment; ISS sequence or structural similarity; TAS traceable author statement

Genes annotated directly (25):
- PCL8 (Pcl8p): enables, IBA; ISS PMID:9032248
- CLB1 (B-type cyclin CLB1): enables, IMP PMID:1849458; IEA; IBA
- CLG1 (Clg1p): enables, IDA (has input PHO85) PMID:9032248; IBA; ISA PMID:8212900
- CLB5 (B-type cyclin CLB5): enables, IDA PMID:7954792; IEA; IBA
- CTK3 (Ctk3p): enables, IDA (has input SGD:S000218100) PMID:11118453; IBA
- CCL1 (TFIIH complex kinase subunit CCL1): enables, IGI with KIN28 PMID:8230216; IEA; IBA
- CLB3 (B-type cyclin CLB3): enables, IMP PMID:8388545; IMP PMID:8455600; IEA; IBA
- CLB4 (B-type cyclin CLB4): enables, IMP PMID:8455600; IEA; IBA
- PCL10 (Pcl10p): enables, IDA PMID:9584169; IBA
- PCL9 (Pcl9p): enables, IMP (has input PHO4; has input PHO85) PMID:9593297; IBA; IEA
- CKS1 (cyclin-dependent protein kinase regulatory subunit CKS1): enables, IEA
- CTK2 (Ctk2p): enables, IDA (has input SGD:S000218100) PMID:11118453; IEA
- CLB6 (B-type cyclin CLB6): enables, IDA PMID:14993267; IMP PMID:14993267; IEA; IBA
- SSN8 (cyclin-dependent protein serine/threonine kinase regulator SSN8): enables, IMP PMID:7732022; IDA (has input SSN3) PMID:7877695; IEA; IBA
- PCL7 (Pcl7p): enables, IDA PMID:12407105; IBA
- PCL2 (cyclin PCL2): enables, IDA (happens during mitotic G1 phase) PMID:7973731; IBA; IEA
- CLN1 (cyclin CLN1): enables, IDA PMID:10409718; IDA PMID:8387915; IBA; IEA
- PCL1 (Pcl1p): enables, IDA (happens during mitotic G1 phase) PMID:7973730; IBA; IEA
- PCL5 (Pcl5p): enables, IDA PMID:12101234; IBA; IEA
- PCL6 (Pcl6p): enables, TAS PMID:11602261; IBA
- PHO80 (Pho80p): enables, IDA PMID:8108735; IBA
- CLN3 (cyclin CLN3): enables, IDA PMID:1316273; IMP PMID:1316273; IMP PMID:8387915; IBA; 1 more
- CLN2 (cyclin CLN2): enables, IDA PMID:10409718; IDA PMID:7862657; IDA PMID:8387915; IBA; 1 more
- BUR2 (Bur2p): enables, IDA PMID:10982824
- CLB2 (B-type cyclin CLB2): enables, IDA (has input CDC28) PMID:1731251; IMP (has input CDC28) PMID:1731251; IMP (has input CDC28) PMID:1849457; IEA; 1 more

Further genes annotated to more specific terms (7):
CDC6 SIC1 TFB3 FAR1 CIP1 PHO81 SPL2
